Set: Timolol
Species: Homo sapiens
Database: Harmonizome dataset DrugBank Drug Targets
Description: 1,2,5-Thiadiazole substituted at the 3 position by a 3-(tert-butylamino)-2-hydroxypropoxy group and at the 4 position by a morpholin-4-yl group. The (S)-(-) enantiomer, also known as timolol, is a beta-adrenergic antagonist and is used in the mangement of glaucoma, hypertension, angina pectoris and myocardial infarction, and for the prevention of migraine. (Chemical Entities of Biological Interest Ontology, CHEBI_39465)
Link: http://www.drugbank.ca/drugs/DB00373
Set type: drug
Association: protein-drug associations by manual literature curation
Measurement: association by literature curation

Genes (5):
- ABCB1 (ATP binding cassette subfamily B member 1)
- ADRB1 (adrenoceptor beta 1)
- ADRB2 (adrenoceptor beta 2)
- CYP2C19 (cytochrome P450 family 2 subfamily C member 19)
- CYP2D6 (cytochrome P450 family 2 subfamily D member 6 (gene/pseudogene))
